Set: H3K4me3_CD34 Cultured Cells (part 1 of 2)
Species: Homo sapiens
Database: Harmonizome dataset Roadmap Epigenomics Histone Modification Site Profiles
Set type: histone modification site profile
Association: gene-histone modification site profile associations by modification of histone near gene in cell or tissue
Measurement: histone DNA-binding by ChIP-seq

Genes (5108):
TMEM42, CCT5, PGBD2, SLC20A2, PUDP, CTSL, COPB1, RO60, SNORD50B, BDNF-AS, MGC16275, OSBPL6, VPS39, ZNF382, ROMO1, NMNAT1, ANKRA2, TIMELESS, PNMA2, KCTD10, HCG11, ARHGEF12, HSPBP1, H2BC8, FBN1,
EREG, ELAPOR2, TMOD2, NLRP12, FAM217B, PDK4, LTBP2, PDCD2L, ALKBH6, PLGRKT, NOP14, KIZ, LTA4H, MRPL2, MYH7B, TTC28, TASP1, BCL9, RORB, AMDHD2, WDTC1, MYCBPAP, INPPL1, H1-0, BCAS4,
SOX5, VPS16, DDX59, AMZ2P1, FAM124A, IL17RB, S1PR2, WBP2, HUS1, TEDC2, ST6GALNAC3, FBLN5, ZNF341, ZRANB3, JRK, BBIP1, RWDD3, LOC100132891, HSPA4, ZSCAN21, THAP1, S100A4, PPFIBP1, ZNF318, MIR4665,
ETNK2, ARHGEF3, STXBP4, RRP9, DZANK1, RAB40B, PPP1R21, ANXA4, SLC67A2, EPCAM, FASTKD4, RPS6KA2, SNRPE, LPAR1, SMARCD1, ERBB4, KCTD5, USP7, ZNF816-ZNF321P, CCDC124, SRP68, TM9SF3, PLEC, SMIM43, ZBED3,
DDX18, COG1, FHIP1B, FAM90A1, SLC37A2, AIMP2, LRRC8A, PSME2, CDK11B, ALDH3A2, GDAP1, MN1, ZMYM5, DHX57, CPSF7, AMDHD1, ENAH, CARD10, MEGF9, ZNF443, BAP1, TMEM181, ORMDL2, ZNF385B, TRMO,
HDAC6, SYDE1, FTO, RTN4R, CARMIL3, PRR11, TUBB6, HOMER1, LRRN1, KIF7, SOBP, PRSS12, QNG1, POLR2F, PELO, ADGRB2, AZIN1, ZNF112, ECHDC3, RTL10, SLC5A6, ZNF540, TRAM1L1, ACP5, RAB33B,
DCUN1D2, C10orf88, PPIEL, DHRS11, TMEM208, VPS25, MIR148A, SUCLG1, BMPR1B, LOC100507557, CEP41, CFAP69, VAV2, MEAK7, XYLT2, KLHL18, LMO2, IMPA1, MED31, PEAK3, SRFBP1, ARL6, UBXN2A, PUS3, LOC728392,
SNX30, LRRC20, ELP4, RIDA, PTPN22, TMEM126B, MSTO1, MRM2, EEF1B2, SPACA9, CADPS2, STMP1, MSRA, TINF2, BRD9, MICU2, BORA, PTCD2, CEP57, SELENOS, SDHAP3, COG7, UXT, PHOSPHO2, MROH8,
CTU1, FN1, PDE1C, LGALS8-AS1, IFT27, KIF1C, RSPH1, ZNF76, NDUFA9, ZNF365, TSN, RASA1, DRC7, PCDHGB3, TRAIP, STX11, COX10, SPSB4, PRRT4, NCKIPSD, MICAL2, DAP3, PNRC2, MIR210HG, EFHC1,
RBM34, TRIM44, ATXN1, FBXO46, PTCD1, SPRY3, CDC123, GPM6B, KCTD19, STK11IP, KLHL8, SREK1IP1, TIMM8B, RAPGEF4, PRKRA, EEFSEC, CDK2AP2, WFDC1, ZNF783, SARS2, ADAM9, LRIG2, NT5DC3, PLCL1, PRMT2IP,
TMEM205, ARHGAP24, SCRT2, ABCB7, RBFA, SSH2, ZDHHC9, OGDHL, HERC5, FANCE, ZNF488, C5orf15, ARVCF, CIAO2B, THYN1, TSNARE1, TPR, GRB14, USE1, SNRPB2, IFT122, LZTR1, WDR17, WASHC5, SLC4A11,
DYNC1I1, TAF5, PPP2R3B, ANXA2, EGR4, STPG2, SLC35E2B, HOTAIRM1, TSPYL5, TLR5, EP400, TIPARP-AS1, MTMR8, ZHX2, FAM185A, GAS2L1, DHODH, MX1, PGPEP1, POLQ, HEG1, P4HA2, RASGRP1, MCCC1, TRIAP1,
ZNF782, HACE1, SLX4, SEMA6C, ZNF527, SCYL2, AP4E1, B9D2, DONSON, PUM3, PDAP1, CCDC141, KLHDC2, TIMM44, ZFP69B, COMMD10, TMEM101, GAPVD1, EPB41, HYI, COX5B, PREP, DYNC2I1, SNX13, INTS14,
COMMD3-BMI1, MAPK3, AP3B2, KHDRBS2, DDX60, BOK-AS1, PRKDC, KMO, HIP1R, TPGS1, SLC4A4, TARS2, SIGLEC12, PIN4, MTUS1, ALDH18A1, ATF1, NDUFA1, GADD45G, MLF1, SPIDR, FANCC, BLCAP, TSEN34, LACC1,
PMM2, RING1, DCAF13, PDCD2, FAT4, SUPV3L1, KAT5, TMEM14B, ATP8B3, TSEN2, FBF1, LOC100379224, DNAAF11, SPAST, KCTD17, ZNF548, SMG9, ITGA2, COG8, KLF7, CFAP77, LINC03040, MRPL13, SLC30A1, MAPK9,
VMA22, TYW3, RFXANK, KLHDC4, MMACHC, UBL7, CDKL2, POMT2, QTRT2, TMEM17, MRPL27, MYL6B, NOS1AP, NRXN2, NDUFS4, MIR3652, ZBTB1, MARCHF6, VASH2, ISG15, MRPL14, ZNF79, SUV39H2, EMSY, RSF1,
DCTN5, ACVR1, TOMM70, LOC339529, SIX5, SIMC1, UACA, CPNE2, IDH3B, ME2, EVA1C, MRPL45, TRMT10A, NCKAP1, PAOX, COPZ1, NRBP2, TSEN54, HMMR, CERS1, C1orf53, ILDR2, SNHG10, ERRFI1, MCF2L,
ANKRD18A, TROAP, SLC71A3P, CRPPA, NDE1, LOC257396, SERINC1, SLC7A6, EPHA4, C1orf220, RXRA, LENG1, HFE, ATP5ME, PAQR5, TCF3, MTHFSD, LRRC57, POLR1G, UTP15, ZNF599, HPS5, BSN, ANKFY1, MRPS27,
SLC25A27, COMMD2, PABPC1L, GMDS, KIAA1958, ATF6, PPHLN1, TMEM68, GLT8D1, SLC35B1, KL, EXOSC4, CCDC184, TOP2B, CAV2, ZNF641, LOC283335, PLCG1, FAM149B1, ZNF143, LOC645166, SYNJ2, MAN2B2, CGGBP1, PLCB2,
KCTD2, ZNF397, ACAT1, ICAM1, HERC2P2, PFKM, FERMT2, PJA1, SPR, ADAM17, H2BC14, ABCB8, C7orf25, PDXDC2P-NPIPB14P, CRACDL, DDX11, SPARC, NDRG3, DNAJB2, MEIS2, CCDC138, ADSS1, MYRIP, METTL2B, LRP6,
FBLN1, ANKRD9, B4GALT6, FBXO11, PPP2R3C, PRKAG2, ZNF501, EFCAB7, QTGAL, UTP20, CDC14B, SLC25A46, WDR37, JADE2, MAPDA, NUDT16, LOC339803, CARMIL1, CBFA2T2, XTBD1, ERLEC1, GPR153, PLEKHM1P1, ARL6IP6, DDX20,
TYROBP, MTOR, TYW5, ANAPC16, DYRK3, ZNF492, ADCY6, ZNF843, RPGRIP1L, BBOF1, PLCB4, ATP5F1C, DMAP1, RER1, TIGD3, FOXRED1, C9orf163, FMN1, DLEC1, HOXA1, OXNAD1, PIGU, LOC100288846, RTKN2, THAP10,
BDH2, EXO5, FRS3, ZNF664-RFLNA, SLC29A1, NELFB, VTI1A, ZDHHC21, CCDC68, CACNB4, LCOR, MRPS24, ANKRD13D, CIBAR1, MED6, RASGEF1C, PIK3R5, SH3BP5L, MAD2L1, TNIP2, AGMAT, ZNF629, NRP2, ATP5MC3, CGNL1,
GAREM1, YY1AP1, APOBEC3F, DSEL, PPP1R3G, PPP2R5C, CHRNB4, ZNF670-ZNF695, B4GALT1, NUDT5, MOCS2, TMEM18, MEGF10, DHRS4L1, FGD3, PSMD3, LHFPL1, IL10RB, PGM2L1, WWC2, CCDC34, GFM1, ZNF781, ZNF204P, REXO4,
NIPBL, GTF2H2C, UROD, GBP2, EGR1, VWA1, CTC1, SMPD1, RUSC1-AS1, MIX23, LOC148709, CRTC1, TMEM106A, WDR93, PHOSPHO1, ARFGEF2, AGFG2, FAM151B, ACOT9, PCCB, DHDH, ANKRD31, KIAA1586, ARHGAP20, GTF2E1,
PACSIN3, WIPF3, SCIN, OLA1, HAAO, DIPK1A, AMACR, SCN8A, GDPD5, AMN1, KATNA1, EXD3, C9orf72, TTC5, NPNT, C11orf91, SEC61B, GPX3, APH1B, THRB, GBP1, DNER, SLC25A19, GAS6, TMED9,
LIMK2, STYXL2, SMIM10, TMEM204, TPTEP1, NUDT15, CCDC171, PCDHGA10, PREX2, CNOT3, PDCD10, ST20, DNAJC28, RRN3, TCOF1, METTL18, RNF157, SUMO3, BRF1, ZNF26, CNDP2, CHCHD7, ZNF805, ZFP64, SHLD1,
ALDH5A1, PODNL1, STEAP3, RARRES1, METAP1, RALGAPB, ZCCHC9, PPM1L, MFHAS1, ZNF835, DTWD2, MIR4792, NOC2L, ZNF544, RAD1, MTNAP1, DCLK2, GNB1L, SORT1, MPV17, STAT2, TMEM179B, LINC00526, RHNO1, PRKCZ,
RSAD1, PIK3CA, SNORD76, CFAP410, NFE2L1, MRPS30, ZFP82, ADAM19, PSMD10, GSAP, COX16, BNC2, EDN1, FBXW9, KANK1, ZNF813, C3orf52, PPP4R3B, LINC01465, PCDH9, DUSP3, EIF3K, CLNK, EFCAB6, MAGI2,
SLC25A15, TRAF3IP2-AS1, FAM3A, ASAP3, GAN, ZNF428, HIRIP3, SLC9A2, ZNF671, PMM1, PGF, CD151, AKAP9, ACTR3C, MCTP1, CLPSL2, ZC3H3, CINP, LINC00339, PEX19, EMC3, PRKCA, MYL12A, METAP1D, BMAL1,
NBR2, CCM2, EHD1, MAP3K3, GPRIN1, CAMK1D, EIF2S1, GALNT3, TTC23L, WDR74, CKS1B, SRD5A1, HDAC4, RTL6, UGGT2, LOC100499484, MTRR, DPYD, C8orf82, TNFAIP1, HS2ST1, NCAPD2, DTX3L, ESYT3, PAK4,
SLC35D3, PDE6D, CEP131, ITCH, CAMSAP3, ZNF470, FCHSD2, TMEM256-PLSCR3, VPS37C, PHOSPHO2-KLHL23, DHFR, CLIP1, PLA2G4C, C6orf52, BSN-DT, FAM20B, MARCKS, CFAP70, CHGB, ZFPL1, SFT2D1, LINC00092, MAP3K9, MMUT, MANBAL,
SLC6A4, DFFB, GCC2, AFDN-DT, MEX3A, MIR24-2, RAD51, EMC4, SLF1, GET1, TRAP1, UBE2G2, PRMT5, PGM5, TMEM168, ZCCHC24, TEN1, CENPT, PCLO, PEX26, NHEJ1, PTDSS2, IFI27L2, NME4, RUNDC3B,
SNORD61, PPME1, DYNC2I2, GPD1L, KATNAL2, LILRA2, CORO2A, CD300A, SMPDL3B, NDUFAF1, NME1, PDCD11, HABP4, EFHC2, RPL23AP7, UBAC1, ACVR2B, NEMP2, CZIB, VAMP7, EFHD1, DISP1, LOC100507373, HMG20B, DPP3,
DENND11, LHFPL2, PBX3, NOL6, RARA, C3orf38, SACK1B, TM2D3, FBXL9P, ITSN1, PHF11, P4HA3, ZNF229, CAPN10, BRCA2, ZNF589, ZFP3, ARHGAP5, DCAF11, LRFN2, SCN4B, TRIM38, SEMA6A, SPSB2, TPD52,
ZNF600, TSLIG3C, CARINH, MRPS2, GAS1, PRAF2, TMEM143, CYSTM1, ZNF703, VPS4B, RPPH1, EEF2KMT, DNAJC18, RBBP5, ZBTB43, SEPTIN7, ING2, TPRKB, KDM4A, HMBS, BTBD9, NUP133, BBS9, SBDSP1, PHF19,
ANKRD20A5P, CWC22, FAM114A1, ZBTB21, GXYLT2, RCC1L, ELAC1, ZNF304, MPI, POMGNT2, ZNG1A, CTSO, MIR1470, SCP2, MIR423, ANXA3, HTT, MRPL1, YAE1, SAFB, NEURL1B, MAML1, GPR3, NEDD1, CCDC169,
DACT3, FADS3, FHIT, PHIP, ZBTB24, IFT172, GPATCH11, APTX, RPS6KA6, ZBTB7C, MIPEP, PRICKLE1, ZNF564, LLPH, LSM1, RHOBTB1, FAM216A, RELL1, ARFGEF3, ZNF664, RGS17, UTP6, CDH24, WDR54, NAP1L2,
MBTPS1, TIMM21, NID1, SCD5, EBF1, MRPL30, H2BC15, COX15, MIR4787, SRGAP2B, WDR4, MTARC1, ZNF425, SUOX, RNF20, ERN1, LRRC40, COL14A1, CACNA2D1, ARHGAP11B, TMEM183BP, ZNF132, ZNF451, DRC2, STX6,
DPH5, TLCD5, PPIL6, AKAP5, NFS1, KCNJ3, LY6E, INTS7, CTDNEP1, NRGN, TSG101, ZNF286B, ZNF768, HSF1, RPL7L1, PLCB1, RCE1, TXNRD3, ALG12, ZBBX, SCPEP1, CLCN6, CDC7, RETREG1, SUPT4H1,
TYMSOS, NUDCD2, ZNF707, MRPS11, IKBKG, NQO1, MIR23AHG, VPS13B, FARS2, ZBTB6, HDAC9, GGT7, TTC28-AS1, FBXO3, ANAPC1, ADI1, SNX25, CASTOR3P, IFIT3, PKP2, RNF181, LOC285626, HSP90B1, CCT6A, ZNF790,
VAMP2, ZNF837, CD79B, ANKS1A, ETF1, KCTD13, ZNF441, PPAN-P2RY11, ZNF473, NIT2, TMA16, DNAAF19, SYNJ2BP, ZFYVE1, RELA, FOXRED2, VSIG10, PCMTD1, VPS54, H4C8, RRN3P2, KRIT1, FLT3LG, MOAP1, MZT2A,
RHBDD2, SFRP5, ADAT2, SLC39A14, IRF6, MIR3180-5, ZNF845, EIF6, TBCC, RIOK1, MUM1, SH2B1, ZNF345, AKTIP, COQ8B, C1orf122, PHB2, ACTR10, FST, TMEM255B, PDXDC1, LIN52, AP1S2, LAMA5, NME9,
ZNF622, RNF32-DT, RET, NRF1, ZNF862, KIRREL2, PCGF1, NFYA, AP5S1, SAMD12, LINC00467, LIG3, LARP6, GYG1, ZNF568, TSC22D1, PHF1, EMC6, H2AC15, PSMA2, MINDY4, MAP3K4, EML5, TXNRD2, NRP1,
RAB6B, CLN8, DENND2B, ZNF791, SLCO3A1, YIPF2, MTMR12, ALOX5, ANKIB1, GON7, IFIT2, SLC46A3, SRRM1, PEA15, ANKRD36, SMIM20, GTF2IRD1, SPATA18, DGKZ, RNF103-CHMP3, MRPL32, ATXN7L1, RPS6KB1, MRPL10, XKR8,
TLR2, ATG3, UBE2J2, SYMPK, ATPAF1, TMEM267, PYCR1, OPRL1, KNOP1, PARS2, PXYLP1, HCG25, SPAG16, ZSWIM1, KRAS, DGAT1, TMEM35B, ANKRD39, LAMB2, TTC38, SNX7, COL23A1, CDK5RAP3, RANGRF, ZFP41,
SLC24A3, FAM50B, RAET1K, TIGD7, CCDC24, ATP9B, NME1-NME2, LASP1, ANK2, SCAMP1, GRHL1, PTPN23, BTBD8, SNORA13, PGGHG, ZNF660, BNIP1, TBC1D9B, C11orf71, TSPAN7, ARHGAP19, TMC8, ARID4B, SLC1A1, B3GLCT,
ATP8A1, ZKSCAN2, TGFA, SETD5, ASAH2B, C21orf91, ACAD11, FSIP2, IGF2R, TCAIM, CSRP2, ABAT, PRMT7, C18ORF21, TOLLIP, FN3K, TMED1, TRIP4, NBR1, MBTPS2, LENG8, ZDHHC4, RAB3B, ATP10D, ARHGEF28,
MBD5, TDRKH, USP9X, CCZ1B, NFIX, CENPK, SDHAP2, COLEC12, HGS, DLX4, MIR4732, LOC728752, USP46, DMRTA1, SNORA9, ZNF281, WDR45, SNORD12, METTL21A, ZNF615, ZNF224, LDAH, ZNF573, HMGCL, ZNF697,
ZNF510, PCGF6, MIF4GD, NUDT16L1, COPS7A, SGSM3, SMYD2, BRIX1, SLC17A5, AK9, GALNT11, CUX2, HNRNPA2B1, PPIL1, COPG1, ZNF414, PUS10, SPATA2, ARHGEF26, HMGN4, BAG1, LYSMD2, USPL1, CHPT1, VEZT,
MSANTD2, CCDC13, SLC9D1, BRWD1, SPMIP4, RBMX2, SHQ1, ELOA, METTL6, TATDN3, TBC1D8, C2CD3, PRXL2B, ZNF491, KYAT1, METTL2A, NUP62CL, SMTNL2, FFAR4, DZIP1, CDKN2B-AS1, LINC01600, UFM1, BTG4, TMEM220,
GLO1, PPP1R3F, LOC554206, SNORA14B, CCNT2, TMEM87B, LOC654342, GPAT4, RABEPK, BCAM, ADAT3, CMC1, CCDC57, PFKFB2, RABL3, CREG2, ANKRD6, ZNF586, RALY, COMMD8, FGFR3, FAM86DP, CHAC1, BLVRA, EHHADH,
LOC728024, ACTR5, VWA3B, GART, PPP1R13L, COG6, SGCB, TWIST1, ATP6V0D1, KCNJ2, NOXA1, WAPL, HINT2, SAP30BP, CAST, DDX50, ANKRD29, YIF1A, TAB3, SH3BGR, PDLIM5, ZNF667, ATP11A, RAB40C, NECAP1,
KIFAP3, COPG2, VPS28, SLC25A39, ERCC8, EVI5L, PYGO2, ANKRD34B, REEP5, FAM78B, NRIP3, NCDN, PACS2, GPR176, TNFSF12-TNFSF13, BTBD2, SIRT6, ETNPPL, DOCK5, SYCP2L, INIP, GPR157, ETFRF1, TK1, JAZF1-AS1,
ZNF566, DEPDC5, SCN3B, TBC1D24, PRORP, PPM1M, ACVR2A, GFPT1, MED8, RIMOC1, KIF24, GALK2, GGH, SLC38A10, TVP23B, UGT3A2, COA1, AIF1L, MRPS18A, TMCO4, AGTR1, CFAP299, RTTN, RPL23AP82, GRK4,
CSTPP1, ABHD11, LOC401052, IQCB1, UNC50, IRF7, PPP6R2, BROX, RAB24, SPATA32, TIPIN, LONRF1, CNEP1R1, NLRX1, MAP2, THBD, MAPRE3, LYRM9, SEC16A, CCS, NUP54, LRRFIP1, DGUOK, GARIN5A, ORMDL1,
DNAJB9, PRR5, SNORD60, GLRX, POP7, RMC1, SARM1, ZNF286A, BAIAP2, TOX4, SSRP1, CLDN1, ASCC3, CCDC82, BBS7, AVEN, FAM3C, BRMS1L, ACTR2, TUBA1B, TCF25, POU4F1, IDUA, SPAG9, DNAJC24,
CKAP2L, CLGN, TATDN1, MSANTD3, DEF8, ZBED5, TMEM221, SLC10A7, CA12, PCED1B, ZNF181, IMMP1L, ARIH2, ADAMTSL4, CDH23, AP3D1, ZNF248, RHEBL1, MIS18A, CCDC47, ZNF506, TXNDC16, ZNF442, PNPLA4, SPC24,
MMS22L, SDR39U1, EFCAB10, CPNE7, CEBPZ, BCL2L12, NDUFA6, GSTM2, DIP2A, SMYD4, TUBB3, PRELID1, MIR3665, SPRED1, DNAJC27-AS1, GTPBP10, TRAPPC8, PPP1CB, ADAM22, MAP2K1, CBFB, SSH3, RBFOX2, COA3, MIR4785,
TEAD3, SMC1B, TUT4, NCKAP5L, MITD1, AFF3, MRPL50, SGMS1, KLC1, ZNF433, ACOT8, PTCH2, EOGT, PDCL3, MMS19, ENOX2, CR2, SLAIN1, TBC1D19, ABCD2, ARMC7, SKIC3, AREL1, THOC5, LOC100289511,
MRPS12, RFK, TCEAL3, TRMT1L, DYNC2H1, TRIP12, RFX5, AP5Z1, MTRF1, RAB1B, CRELD1, RADIL, NR2F6, SSB, PUS7L, SGMS2, TBCEL, SNPH, AGPAT5, MIXL1, F3, KIAA0825, COL25A1, L2HGDH, TBP,
IL12RB1, SLC30A4, TMSB15B, PPDPF, C19orf47, SMC2, RNF25, ZRSR2, PRDM5, ZSCAN22, ZNF490, HAPLN3, ZC2HC1C, HDX, STK33, AP1M1, ODF2L, CELF6, SLC25A12, SEC23A, STRIP1, NAV1, GIPC3, SPDYA, GPR155,
ORC6, DMXL2, RSU1, ZNF513, SDHAP1, PRXL2C, PHACTR4, EPS15L1, ZSWIM5, INSR, TMEM170B, CEP290, AGO3, SRP54, ARMC6, UPF3A, CES2, PPIH, SLC2A8, EEIG1, PIBF1, SPRY4, LOC439994, FCF1, EFTUD2,
CTSH, MED7, GALNS, ZNG1C, ZNF688, HOXA4, MOCS3, CRTC3, KLHL42, ZNF800, GPR162, SLC25A14, CDC20B, HAX1, LOC220729, PECR, LRWD1, RANBP1, SNRPD2, KCNK15, ZC2HC1A, ENY2, TMED4, RNF34, MPV17L2,
ZNF35, TMEM150C, IFIT5, SERAC1, BAG4, RAB3C, ZNF33B, FKBP4, SDSL, MINK1, PXMP4, DHX38, HCK, SUGP2, TIMM10, AGO1, CCDC180, CD320, OR2L13, RNF121, LOC100507053, ODC1, P2RX7, HIGD2B, MZT1,
FUOM, GKAP1, KCNJ10, GOT1, GOLGB1, AOX1, FKBP8, POPDC1-AS1, KCTD21, DERL2, PSMC3IP, LRRC3, LY6E-DT, EPC2, MYLK, RASSF7, PARP9, LOC728613, MTF1, PRKCQ, AP5M1, ZNF624, DEPDC1, SH3PXD2B, PGM1,
DNAI3, RFX7, CAMSAP1, DPY19L2, AKAP7, COA6, AAR2, EHD3, GATC, UCHL3, TACO1, TIMP1, RAB28, FMO4, PTK7, CMTR1, ST3GAL3, ZSCAN20, SEC61A2, ISG20, AFDN, S100A6, AXIN1, METTL1, MSL3B,
FEM1A, TBC1D1, H2BC5, FBXO45, PLEKHF1, KIF3B, ST7-AS1, KLHL26, YRDC, SYVN1, CFAP91, FAM47E-STBD1, THAP7, C1orf174, BOLA1, DECR1, ZNF432, ATP5MK, DPY19L4, ZNF684, GTF2F1, DUSP19, ZNF524, KBTBD3, GNAI3,
AFMID, EXOSC9, GLRB, SEZ6L, CERCAM, PET100, NOL7, CRIPT, KDSR, ELMO2, EXOC5, ZNF554, ARL3, CD9, SLC16A1, BLOC1S5, TOMM20L, ACTL6A, KATNIP, PAXX, HS1BP3, XPO5, CMC4, MAGOH, KDM4D,
FAM174A, XRCC3, SKA3, GABPA, HNRNPUL2, PRDM10, RBP4, CISD2, SLC46A1, HDAC5, ZMPSTE24, CIDECP1, ULBP3, ZDHHC17, PPT1, NDUFS3, TAF1A, LARS2, MTMR10, SUN1, OTUD7B, ZNF546, LINC00471, PHF20L1, RTL8C,
TFIP11, RAPGEF5, TNPO1, ALDH6A1, LIN9, MPHOSPH8, PDIK1L, NDUFA5, LRP4, SCRN3, C1D, TSC2, SMAD4, MCFD2, CORO1B, ELP2, LOC284648, DHRS7B, CHMP6, VCF2, ING4, PIGB, DUSP1, DESI1, RP9,
LRIG3, NCK1, NUDT13, SLC25A43, BUD23, ALG8, LOC148413, PSMD5, ZNF257, ZFAND4, SCAMP4, POR, MAGOHB, TMEM161B, RAB15, ZFP2, TYMS, RCOR1, RPL7A, DYNLT1, MCOLN3, TXNRD1, CWC25, TBX6, OSBPL2,
ZNF576, ARL2-SNX15, UFSP1, ZNF69, CTNS, SNX21, MRE11, CHMP4C, WDR77, DMC1, SCAP, ZBTB49, COLCA1, BOLL, BCLAF1, KCNQ1, PFDN2, ZNF497, STAMBPL1, ZNF260, PRR14, ARHGEF26-AS1, RASEF, DDX42, TMTC3,
LRRC36, H4C3, TSPYL3, MSX1, HMGXB4, RABIF, NUFIP1, COMMD6, CAND2, ZNF467, ATG4C, RAB39A, CHM, ZNF221, USP2, LAMA3, ZSCAN30, MYORG, RNH1, ZCRB1, TCEAL4, PLEKHA5, ARHGAP1, ANAPC15, NUDT7,
LOC643387, SCARB2, LMAN1, AARSD1, AP3B1, DDX60L, TBC1D9, SPTSSA, MPND, DCTN6, RASL11B, DOCK2, DYDC1, TRIM2, RBM7, NBEAL1, AHCTF1, IGFBP7, IL13RA1, MT1X, CADM2, TLCD2, DOLK, SCRIB, EXD2,
GEM, LRCH2, ZNF829, MED11, GOSR1, LPAR3, PODXL, BCAS2, SYNC, RASSF8, TNKS2, OXLD1, TSACC, SPOCK3, PEX16, MXRA7, NUDT14, ZNF436-AS1, TRAK2, SNORA6, DYNLRB2, LY86, USP13, OSCP1, MARCHF2,
BSDC1, HELQ, RASSF5, SYNM, STK36, GPN3, GOLGA8A, AP3M1, KIF21A, OLFML2B, CCDC170, IFT20, MTMR4, ACTR1B, IFI6, KIF11, ZNF284, METTL23, SDK1, AFG2A, HPS1, GK, MAP3K13, CXCL6, GTF2H1,
MTFR1L, TMEM72-AS1, ZBED11, ANKRD37, CFAP210, FAN1, DIAPH3, NAT10, ARMC9, SERPINE2, ZNF578, RPAP2, RPA1, SWT1, FAM174B, HELZ, CYB561, FAM149A, NDUFA10, LPCAT3, TTC13, APOBEC3C, SIDT1, LYSMD4, MRPS18C,
RIIAD1, BMP8A, KCNH4, SGPL1, TESK1, PILRB, JMJD7-PLA2G4B, ARHGEF17, USP19, GAK, DDX12P, DOK4, CRYZ, CAMTA2, TMEM79, RIOK2, CDKL3, TRAF4, WASHC3, HIVEP3, CHRAC1, DNM3, STOX2, B9D1, FARSB,
FAM168A, ATG2B, MED18, CR1L, PMS2, TMEM67, TRMT112, HIBADH, CALR3, AK7, EZH2, CCDC107, MTCH2, CACNA2D4, LOC389705, POC1A, SLAIN2, RECQL, RFX1, KIF14, KLHL27, POLR2I, C14orf93, HDGFL2, DNAJC19,
MIPOL1, LINC00685, ELOVL7, MAP2K7, DCAF6, LOC100132352, NBPF3, ANKRD36B, R3HCC1, TMX4, FRMD3, POGLUT3, APEX2, WDR27, RAPGEF3, THBS1, SHCBP1, CD99L2, TTC41P, ADGB, ZNF114, PTOV1, HLA-DRB5, NVL, CIPC,
PTRH2, TAX1BP3, SPTAN1, EPB41L4A, DBNDD1, ACTA2, ZNF16, KIF1B, MDFI, CTNNBIP1, PAM, TTC3, JKAMP, ATOSB, ATP7B, ZFP62, HAS2-AS1, ZNF468, PIMREG, MAPK8IP1, TRABD2A, CCDC167, FKRP, PTPDC1, GJC3,
KIF13B, GALNT12, GALNTL6, LINC00265, TNRC6B, POLR2J2, TMEM127, ERCC4, DNAJC25-GNG10, GUSBP4, ALKBH4, TUBB4B, BAD, CCDC83, APPL1, INTS11, SLC41A1, KCNG3, BUD31, NACAD, FIBCD1, HNRNPUL2-BSCL2, FAM66C, DDIT4L, PIGK,
APEH, KNSTRN, ARSJ, SDF2, TEX9, METTL13, USP35, FAHD2A, AMER1, FOXM1, RNASET2, CWF19L2, SPG21, TDP2, ZFYVE9, TFPI2, MATN3, DHFR2, SUSD5, ZNF786, NEURL1, BRCC3, LRRK2, NIM1K, NIBAN3,
MATN2, ZNF37BP, RUMY2, NEK4, BNIP3, NUP88, CXCL3, FZD1, RBM12B-AS1, GFUS, ANAPC7, BCAS3, CUX1, C2orf42, SURF1, DPEP2, MRPL46, YPEL1, NEXN, PSMC6, PPIC, ECSIT, AADAT, LACTB, ARSK,
TMEM169, CAPN15, RABGAP1L, FGF14-IT1, QPCT, TAF7, HDHD5-AS1, APIP, RAD51D, GAA, WIPI1, CFAP263, WWC3, FZD7, ZFP69, PNO1, MIR1-1HG, CEP68, FAM131B, ZNF562, ABLIM3, ABCA5, HELZ2, ECH1, HDDC2,
LOC100287042, SARS1, RPAIN, RNF138P1, BTN3A2, PIGX, ATG16L2, ORC3, SRPRA, ZNF677, MTERF1, AKAP10, MPC1, RAB35, POLE, TMTC2, STIMATE, PAPSS1, RAET1G, COMMD3, CPVL, FGF5, SPIN1, CHDH, SUCLG2,
FBXL8, TOP6BL, CCT6A2P, PON3, NSMCE2, PCP4L1, ELOVL2, AHSA1, CTCF, ARMC3, RHOBTB3, KCNQ4, MBD4, PSRC1, PTPN18, SPIN3, ASCC2, PPIB, GTF2F2, PER2, ZNF460, L3MBTL4, PITX3, ERICH6, ELAVL2,
TMEM98, LINC00612, PMS2P4, DTYMK, HSPA6, PLA2R1, BAHD1, ITGB8, BCKDHB, SNORA26, TPD52L1, SBF2, ANKRD63, CRYL1, SPATA24, DNAH3, PPFIBP2, HADHA, PSMG3, ZDHHC3, CACNA1C, CAPRIN2, BET1, GPR132, EDC3,
RABL2A, CR1, GRK5, CLYBL, FBXL20, SPCS2, STX18, TMEM184C, CHLSN, OSBP2, LYRM4, REEP3, SLC25A21, ENPP5, HS3ST1, DDI2, MIR2110, GCSH, MFN1, ZDHHC23, UROS, LOC100129361, EPHB4, PLPBP, PCDHGA7,
CGRRF1, MIR144, FAM184B, BTN2A3P, ATF5, TREML2, CCN3, ETV4, POP1, NUDT18, POLR1D, EIF3I, SKP2, SEC24D, STK32B, SEPTIN7P9, RUBCNL, PWP1, LINC02716, TPST2, PNISR, NDUFB9, IFT22, TEFM, GATD3,
CHIC1, ZNF630, GLIPR2, NNT, GATD1, C18orf54, ZNF300, ZNF22, NATD1, PAN2, SAT2, MPHOSPH10, ATE1, POLR1H, CCDC137, AMOT, SPC25, DNAJC25, MRPL45P2, TAF15, PNKD, PACC1, STBD1, GMPPB, INAFM1,
GDF1, RAB11FIP2, DLEU1, SUGT1P1, MRPS7, RANBP10, LHPP, MTX1, GPR27, SNORA50C, CASK, PRPF3, LNPK, ETAA1, PPAN, SPRYD7, CFAP184, ELMOD1, FSTL1, DENND2C, THOC1, THSD1P1, HMOX1, LOC100505666, ZNF141,
GIMAP2, SCAND3, ST6GALNAC4, MIR933, INTS5, EDIL3, C6orf120, ATP6AP2, TMEM234, RBSN, ARPC3, MDH1B, KRTCAP2, SLC52A2, YIPF1, VTRNA1-1, GJA3, ACSM3, NT5DC1, GRPEL2, ZNF10, HS6ST3, MACROD1, ZNF37A, CNOT9,
SLC38A9, NDRG1, HSD17B14, GALNT18, PLXDC2, LIPT2, XYLB, MSRB1, ENOX1, GYG2, CASTOR1, ASH2L, PRKACB, UBE2V2, MIIP, CYB5R3, PLXNA3, TP53INP2, SENP2, NFKBIZ, CHEK2, ZNF678, SACK1H, KIF27, E2F5,
SULT1C4, ENTPD3-AS1, ARIH2OS, LAMTOR5, PSENEN, HLA-L, LANCL1, CXCL8, NANOS1, TSPAN12, ECD, AASS, RSPH3, IRAK4, TM2D2, MBOAT7, SLIRP-OT1, TP53, PSMA5, POLR3E, FAM218A, DTL, H2AC14, UFSP2, ICE1,
ZNF639, RAB27A, IRF3, STRN, PDP1, SPIRE2, C1GALT1C1, CAMKMT, FAHD1, TRAF2, SBK1, PAAF1, CEP135, BEND6, C21orf58, GFOD2, ONECUT1, ATRNL1, KIF26B, ZC3H6, VCF1, FGD6, OSMR, KLHL25, OSBPL11,
TMEM25, UBALD1, SAR1A, TEP1, SLC30A6, ACOT12, GPR137B, CFAP206, PORCN, FAM161A, SUPT7L, MCM3AP, FAM53A, ATXN1L, NDUFAF5, SUSD4, OSBPL7, IFT74, ALKAL1, SENP1, KCTD15, MME, SEC24A, MON1B, SHISA3,
LOC100507564, FCHSD1, TMEM87A, ISCU, SLC38A12, SESN1, KIAA0513, CCNL2, ZNF274, CLIP2, ZNF680, PI4KB, CCNQ, MIB2, COMMD9, CA11, LCA5, WASH2P, DNAJC17, TAF1C, RPN2, BOD1L1, CHTF18, CIRSR, ZNF302,
POLR2J4, MIR4664, KIAA0232, LRRC47, ZNF283, TOM1L1, MET, MIR22HG, NDUFB5, SUCO, ALG1, VPS35L, KLHL32, LYPD6, PSAP, ABTB2, MIR484, MRNIP, ADAMTS3, TAMALIN, LINC02875, POP5, AP1AR, RBPMS2, ITGB5,
ERI2, MFSD2B, TNIK, SOD2, LRP3, URB1, ERMARD, CCDC38, MAP4K3, C15orf62, NCAPG, TAF12, DRAM2, FGF18, ZNF485, ATM, RPAP1, LDOC1, ZNF180, HACD1, COA4, DGCR6L, ENTPD7, FBXO15, MIR4482,
EXOC3-AS1, CCDC93, JMJD7, MTCP1, CELSR3, DNM1, TPGS2, BCAT2, HSDL1, STK39, YIF1B, APOM, RPS12, EEIG2, WHAMMP3, COPE, AQP11, MIRLET7I, EIF3J, ZNF445, MOCOS, ORC2, QTRT1, ZNF670, ZNF22-AS1,
ZNF653, BMP8B, C11orf68, RUMY4, EIF2B4, PEX39, TARS1, ZNF32, SLC2A12, LOC645513, FXYD6-FXYD2, VPS50, RNF32, CYP7B1, PRELID2, MUL1, GUSBP5, EIF4EBP1, GINM1, GOLT1B, IDH3A, CEP152, LNX1, ZNF784, GORAB
